Organism: Homo sapiens
Source: Harmonizome dataset InterPro Predicted Protein Domain Annotations
Set type: protein domain
Association: protein-protein domain associations by sequence similarity to domain signatures
Measurement: association by computational motif search

Genes (7):
STAT1 STAT2 STAT3 STAT4 STAT5A STAT5B STAT6

Gene set: STAT transcription factor, DNA-binding, subdomain
Link: https://www.ebi.ac.uk/interpro/entry/IPR012345
